# intracranial aneurysm

Organism: Rattus norvegicus
Source: Rat Genome Database disease ontology annotations
Evidence codes: IDA direct assay; IEP expression pattern; IMP mutant phenotype; ISO sequence orthology

Abnormal outpouching in the wall of intracranial blood vessels. Most common are the saccular (berry) aneurysms located at branch points in CIRCLE OF WILLIS at the base of the brain. Vessel rupture results in SUBARACHNOID HEMORRHAGE or INTRACRANIAL HEMORRHAGES. Giant aneurysms (>2.5 cm in diameter) may compress adjacent structures, including the OCULOMOTOR NERVE. (From Adams et al., Principles of Neurology, 6th ed, p841)

Genes annotated directly (41):
- Pkd2 (polycystin 2, transient receptor potential cation channel): susceptibility, ISO PMID:12842373
- Eng (endoglin): ISO PMID:19299629
- Ctss (cathepsin S): IEP PMID:18635848
- Fmnl2 (formin-like 2): ISO from ClinVar PMID:25741868
- Mmp2 (matrix metallopeptidase 2): IEP PMID:17569872; ISO PMID:9724118 | susceptibility, ISO PMID:16961137
- Sox17 (SRY-box transcription factor 17): ISO PMID:25596186 | susceptibility, ISO PMID:18997786; ISO PMID:20364137; ISO PMID:22961961; 2 more
- Col1a2 (collagen type I alpha 2 chain): ISO PMID:14739420
- Ager (advanced glycosylation end product-specific receptor): IEP PMID:23844137
- Pkd1 (polycystin 1, transient receptor potential channel interacting): susceptibility, ISO PMID:12842373
- Ncf1 (neutrophil cytosolic factor 1): ISO from CTD PMID:19381132
- Mmp14 (matrix metallopeptidase 14): ISO PMID:9724118
- Myocd (myocardin): ameliorates, ISO PMID:25868147
- Bcl2 (BCL2, apoptosis regulator): treatment, ISO PMID:25316629
- Vwf (von Willebrand factor): ISO PMID:32602008
- Edn1 (endothelin 1): ISO PMID:32602008
- Ace (angiotensin I converting enzyme): ISO from GAD PMID:15118671
- Vegfa (vascular endothelial growth factor A): ISO PMID:32602008
- Tnf (tumor necrosis factor): treatment, IMP PMID:24628611
- Nos3 (nitric oxide synthase 3): IEP PMID:21321533; ISO PMID:21321533
- Mir145 (microRNA 145): ISO PMID:30201338
- Sptlc1 (serine palmitoyltransferase, long chain base subunit 1): ISO from ClinVar PMID:11242114
- Cst3 (cystatin C): IEP PMID:18635848
- Klf5 (KLF transcription factor 5): ISO PMID:30201338
- Eln (elastin): ISO PMID:15218274
- Aoc3 (amine oxidase, copper containing 3): IEP PMID:18312104
- Kmt2d (lysine methyltransferase 2D): susceptibility, ISO PMID:30121816
- Plau (plasminogen activator, urokinase): ISO PMID:21786025
- Timp1 (TIMP metallopeptidase inhibitor 1): IEP PMID:17569872
- Zfp658 (zinc finger protein 658): ISO from ClinVar PMID:25741868
- Vcan (versican): ISO PMID:16917090
- Mmp9 (matrix metallopeptidase 9): IEP PMID:17122420; IEP PMID:17569872; IEP PMID:23844137; 2 more | susceptibility, ISO PMID:16961137 | treatment, IDA PMID:21937941
- Nos1 (nitric oxide synthase 1): ISO PMID:21321533
- Ctsk (cathepsin K): IEP PMID:18635848
- Timp2 (TIMP metallopeptidase inhibitor 2): IEP PMID:17569872
- Col22a1 (collagen type XXII alpha 1 chain): susceptibility, ISO PMID:30541770
- Ccn1 (cellular communication network factor 1): disease progression, IEP PMID:33885814
- Ctsb (cathepsin B): IEP PMID:18635848; ISO PMID:18635848
- Il6 (interleukin 6): ISO PMID:16648144
- Mir143 (microRNA 143): ISO PMID:30201338; ISO PMID:32602008
- Tbc1d2 (TBC1 domain family, member 2): ISO from ClinVar PMID:25741868
- Ccl2 (C-C motif chemokine ligand 2): IEP PMID:25316629; IMP PMID:19164781

Shown not to apply (2):
- Mmp12 (matrix metallopeptidase 12): no association, ISO PMID:11546917
- Sox17 : no association, ISO PMID:31250579

Further genes annotated to more specific terms (1):
- Thsd1 (thrombospondin type 1 domain containing 1)

Identifier: DOID:10941
Synonyms: Anterior Cerebral Artery Aneurysm; Anterior Communicating Artery Aneurysm; Basilar Artery Aneurysm; basilar artery aneurysms; Berry Aneurysm; Berry Aneurysms
Parent terms: is a intracranial arterial disease; is a cerebral arterial disease; is a Aneurysm
Child terms with annotated genes: intracranial berry aneurysm (1)
